MRPL23 (Homo sapiens): relations recorded in curated interaction databases

MRPL23 interacts with ABCC2 (BioGRID) [PMID 22939629]; ABT1 (BioGRID) [PMID 33961781]; ACAD9 (BioGRID) [PMID 32877691]; ACSF2 (BioGRID) [PMID 33961781]; ALDH5A1 (BioGRID) [PMID 33961781]; ARFGEF1 (BioGRID) [PMID 33961781]; ARFGEF2 (BioGRID) [PMID 33961781]; ASB10 (IntAct/BioGRID) [PMID 21988832]; ATAD3A (IntAct) [PMID 22453275]; ATF1 (BIND) [PMID 15806162]; ATF2 (BIND) [PMID 15546613]; ATG12 (IntAct) [PMID 17353931]; ATXN7L1 (IntAct/BioGRID) [PMID 24981860]; AUH (BioGRID) [PMID 32877691]; AURKAIP1 (IntAct/BioGRID) [PMID 29568061, 32737313]; AURKB (IntAct/BioGRID) [PMID 32707033]; B2M (IntAct) [PMID 28169297]; BCAR1 (BioGRID) [PMID 33001583]; BCKDHA (BioGRID) [PMID 33961781]; BCL3 (BIND) [PMID 15829968]; C1QBP (BioGRID) [PMID 32877691]; C8orf82 (BioGRID) [PMID 32877691]; CAVIN3 (BioGRID) [PMID 22939629]; CDH2 (BioGRID) [PMID 22939629]; CHCHD1 (IntAct/BioGRID) [PMID 32737313, 32877691].
MRPL23 interacts with CHCHD10 (BioGRID) [PMID 27499296]; CHUK (BIND) [PMID 15494311, 15808510]; CLPP (BioGRID) [PMID 32628020]; COQ4 (BioGRID) [PMID 27499296]; COQ8A (IntAct/BioGRID) [PMID 32707033]; CPS1 (BioGRID) [PMID 33961781]; CREB1 (BIND) [PMID 15806162]; CREBBP (BIND) [PMID 15808510]; CS (BioGRID) [PMID 32877691]; CTNNB1 (BIND) [PMID 15592430, 15829968]; CYSRT1 (IntAct/BioGRID) [PMID 32296183]; DAP3 (IntAct) [PMID 32737313]; DLD (BioGRID) [PMID 22939629]; DNAJA3 (BioGRID) [PMID 33957083]; DNAJC15 (BioGRID) [PMID 33957083]; DPF2 (BioGRID) [PMID 28533407]; E2F1 (BIND) [PMID 11799067, 15574337]; E2F2 (BIND) [PMID 15574337]; E2F3 (BIND) [PMID 15574337]; E2F4 (BIND/BioGRID) [PMID 11799067, 15525513, 15782160, 35253629]; EFTUD2 (BioGRID) [PMID 28515276]; ELK1 (BIND) [PMID 15806162]; EMC1 (BioGRID) [PMID 27342126]; EP300 (BIND) [PMID 15494311]; ERBB2 (BIND) [PMID 15380516].
MRPL23 interacts with ERCC3 (BIND) [PMID 15893730]; ESR1 (BIND) [PMID 15808510]; ESR2 (BioGRID) [PMID 29509190]; ESX1 (BIND) [PMID 15897875]; EXD2 (BioGRID) [PMID 32877691]; FBXW11 (BioGRID) [PMID 25900982]; FECH (BioGRID) [PMID 33961781]; FHIP2B (IntAct) [PMID 34882091]; FLT3 (IntAct/BioGRID) [PMID 35384245]; FLT4 (IntAct/BioGRID) [PMID 35384245]; GADD45GIP1 (IntAct/BioGRID) [PMID 25278503, 28892042, 32737313, 33961781]; GATD3 (BioGRID) [PMID 32877691]; GFM1 (IntAct/BioGRID) [PMID 32737313, 32877691]; GRSF1 (BioGRID) [PMID 32877691]; GTF2B (BIND) [PMID 15897875]; GTPBP6 (BioGRID) [PMID 33961781]; H1-7 (BioGRID) [PMID 33961781]; H3-4 (BIND) [PMID 15494311]; HARS2 (BioGRID) [PMID 33961781]; HDAC3 (BIND) [PMID 15494311, 15829968]; HINT2 (BioGRID) [PMID 32877691]; HNRNPC (IntAct/BioGRID) [PMID 30021884]; HNRNPK (BioGRID) [PMID 22939629]; HNRNPM (BioGRID) [PMID 22939629]; HNRNPR (BioGRID) [PMID 22939629].
MRPL23 interacts with HNRNPU (BioGRID) [PMID 22939629]; HSCB (BioGRID) [PMID 33957083]; HTRA2 (IntAct/BioGRID) [PMID 31617661]; IFI35 (BIND) [PMID 15380516]; IKBKB (BIND) [PMID 15494311]; ILF2 (BioGRID) [PMID 22939629]; ILF3 (BioGRID) [PMID 22939629]; JAK3 (IntAct/BioGRID) [PMID 26496610]; JUN (BIND) [PMID 15546613, 15806162]; KAT5 (BIND) [PMID 15829968]; KIF23 (BioGRID) [PMID 31586073]; KLF2 (BIND) [PMID 15735666]; KRTAP1-1 (IntAct/BioGRID) [PMID 32296183]; KRTAP3-3 (IntAct/BioGRID) [PMID 32296183]; LARP7 (BioGRID) [PMID 29845934]; LIN28A (IntAct) [PMID 34816099]; LONP1 (BioGRID) [PMID 33961781]; LRPPRC (BioGRID) [PMID 32877691]; LRRK2 (IntAct) [PMID 31046837]; MALSU1 (IntAct/BioGRID) [PMID 28892042, 33961781]; MAP3K1 (BIND) [PMID 15829968]; MAST1 (IntAct/BioGRID) [PMID 32707033]; MBD1 (BIND) [PMID 14633992]; MBD2 (BIND) [PMID 14633992]; MBD3 (BIND) [PMID 14633992].
MRPL23 interacts with MCCC1 (BioGRID) [PMID 33961781]; MDH2 (BioGRID) [PMID 32877691]; MECP2 (BIND) [PMID 14633992]; MED1 (BIND) [PMID 15989967]; MEN1 (BioGRID) [PMID 35850772]; MEPCE (BioGRID) [PMID 29845934]; METTL15 (BioGRID) [PMID 32877691]; METTL17 (BioGRID) [PMID 32877691]; MGST3 (IntAct) [PMID 29568061]; MIEF1 (IntAct) [PMID 28892042]; MPV17 (BioGRID) [PMID 22939629]; MRM1 (BioGRID) [PMID 29568061]; MRPL1 (BioGRID) [PMID 33961781]; MRPL10 (IntAct/BioGRID) [PMID 22939629, 25278503, 28892042, 32737313, 33961781]; MRPL11 (IntAct/BioGRID) [PMID 25278503, 28892042, 32737313, 32877691, 33961781]; MRPL12 (IntAct/BioGRID) [PMID 22939629, 32737313, 33961781]; MRPL13 (IntAct/BioGRID) [PMID 22939629, 25278503, 28892042, 32737313, 33961781]; MRPL14 (IntAct) [PMID 25278503, 28892042, 32737313]; MRPL15 (IntAct/BioGRID) [PMID 25278503, 28892042, 32737313, 33961781]; MRPL16 (IntAct/BioGRID) [PMID 25278503, 28892042, 32737313, 33961781]; MRPL17 (IntAct/BioGRID) [PMID 25278503, 28892042, 32737313, 33961781]; MRPL18 (IntAct/BioGRID) [PMID 25278503, 28892042, 33961781]; MRPL19 (IntAct/BioGRID) [PMID 25278503, 28892042, 32737313, 33961781]; MRPL2 (IntAct/BioGRID) [PMID 22939629, 25278503, 28892042, 32737313, 33961781]; MRPL20 (IntAct/BioGRID) [PMID 25278503, 28892042, 32737313, 33961781].
MRPL23 interacts with MRPL21 (IntAct/BioGRID) [PMID 25278503, 28892042, 32737313, 33961781]; MRPL22 (IntAct/BioGRID) [PMID 25278503, 28892042, 33961781]; MRPL24 (IntAct/BioGRID) [PMID 24981860, 25278503, 28892042, 32737313, 33961781]; MRPL27 (IntAct/BioGRID) [PMID 25278503, 28892042, 32737313, 33961781]; MRPL28 (IntAct/BioGRID) [PMID 22939629, 25278503, 28892042, 32737313, 33961781]; MRPL3 (IntAct/BioGRID) [PMID 22939629, 25278503, 28892042, 32737313, 33961781]; MRPL30 (IntAct/BioGRID) [PMID 25278503, 28892042, 32737313, 33961781]; MRPL32 (IntAct/BioGRID) [PMID 25278503, 28892042, 32737313, 33961781]; MRPL33 (IntAct/BioGRID) [PMID 25278503, 28892042, 32737313, 33961781]; MRPL34 (IntAct) [PMID 25278503, 28892042, 32737313]; MRPL35 (IntAct/BioGRID) [PMID 25278503, 28892042, 32737313, 33961781]; MRPL36 (IntAct) [PMID 25278503, 28892042, 32737313]; MRPL37 (IntAct/BioGRID) [PMID 25278503, 28892042, 32737313, 33961781]; MRPL38 (IntAct/BioGRID) [PMID 25278503, 28892042, 32737313, 33961781]; MRPL39 (IntAct/BioGRID) [PMID 25278503, 26186194, 28892042, 32737313, 33961781]; MRPL4 (IntAct/BioGRID) [PMID 22939629, 25278503, 26186194, 28514442, 28892042, 32737313 and 1 more]; MRPL40 (IntAct/BioGRID) [PMID 25278503, 28892042, 32737313, 33961781]; MRPL41 (IntAct/BioGRID) [PMID 22939629, 24981860, 25278503, 28892042, 32737313, 33961781]; MRPL42 (IntAct/BioGRID) [PMID 22939629, 25278503, 28892042, 32737313, 33961781]; MRPL43 (IntAct/BioGRID) [PMID 25278503, 28892042, 32737313, 33961781]; MRPL44 (IntAct/BioGRID) [PMID 24981860, 25278503, 28892042, 32737313, 33961781]; MRPL45 (IntAct/BioGRID) [PMID 25278503, 28892042, 32737313, 33961781]; MRPL46 (IntAct/BioGRID) [PMID 25278503, 28892042, 32737313, 33961781]; MRPL47 (IntAct/BioGRID) [PMID 24981860, 25278503, 26186194, 28514442, 28892042, 32737313 and 1 more]; MRPL48 (IntAct/BioGRID) [PMID 25278503, 28892042, 32737313, 33961781].
MRPL23 interacts with MRPL49 (IntAct/BioGRID) [PMID 25278503, 28892042, 32737313, 33961781]; MRPL50 (IntAct/BioGRID) [PMID 25278503, 26496610, 28514442, 28892042, 32737313, 33961781]; MRPL51 (IntAct/BioGRID) [PMID 22939629, 25278503, 28892042, 32737313, 33961781]; MRPL52 (IntAct/BioGRID) [PMID 22939629, 25278503, 28892042, 33961781]; MRPL53 (IntAct/BioGRID) [PMID 25278503, 28892042, 32737313, 33961781]; MRPL54 (IntAct) [PMID 28892042, 32737313]; MRPL55 (IntAct/BioGRID) [PMID 22939629, 28892042, 32737313]; MRPL57 (IntAct/BioGRID) [PMID 25278503, 28892042, 32737313, 33961781]; MRPL58 (IntAct/BioGRID) [PMID 20186120, 22939629, 25278503, 28892042, 32737313, 32877691]; MRPL9 (IntAct/BioGRID) [PMID 22939629, 25278503, 26496610, 28892042, 32737313, 33961781]; MRPS10 (IntAct/BioGRID) [PMID 22939629, 32737313]; MRPS11 (IntAct) [PMID 32737313]; MRPS12 (IntAct/BioGRID) [PMID 32737313, 32877691]; MRPS14 (IntAct/BioGRID) [PMID 22939629, 32737313]; MRPS15 (IntAct) [PMID 32737313]; MRPS16 (IntAct) [PMID 32737313]; MRPS17 (IntAct) [PMID 32737313]; MRPS18A (IntAct/BioGRID) [PMID 25278503, 28892042, 32737313, 33961781]; MRPS18B (IntAct) [PMID 32737313]; MRPS18C (IntAct) [PMID 32737313]; MRPS2 (IntAct) [PMID 32737313]; MRPS21 (IntAct) [PMID 32737313]; MRPS22 (IntAct) [PMID 32737313]; MRPS23 (IntAct) [PMID 32737313]; MRPS24 (IntAct) [PMID 32737313].
MRPL23 interacts with MRPS25 (IntAct/BioGRID) [PMID 32737313, 33961781]; MRPS26 (IntAct/BioGRID) [PMID 32737313, 32877691]; MRPS27 (IntAct) [PMID 32737313]; MRPS28 (IntAct) [PMID 32737313]; MRPS30 (IntAct/BioGRID) [PMID 25278503, 26186194, 28514442, 28892042, 32737313, 33961781]; MRPS31 (IntAct) [PMID 32737313]; MRPS33 (IntAct) [PMID 32737313]; MRPS34 (IntAct) [PMID 32737313]; MRPS35 (IntAct) [PMID 32737313]; MRPS5 (IntAct) [PMID 32737313]; MRPS6 (IntAct) [PMID 32737313]; MRPS7 (IntAct) [PMID 32737313]; MRPS9 (IntAct/BioGRID) [PMID 22939629, 32737313]; MRRF (BioGRID) [PMID 32877691]; MTERF3 (BioGRID) [PMID 32877691]; MTG1 (BioGRID) [PMID 32877691]; MTG2 (BioGRID) [PMID 32877691]; MTHFD1 (BioGRID) [PMID 22939629]; MTIF2 (BioGRID) [PMID 32877691]; MTIF3 (BioGRID) [PMID 32877691]; MTNAP1 (BioGRID) [PMID 32877691]; MTRES1 (BioGRID) [PMID 32877691]; MTRF1 (BioGRID) [PMID 32877691]; MTRF1L (BioGRID) [PMID 32877691]; MTRFR (BioGRID) [PMID 32877691].
MRPL23 interacts with MYC (BIND/BioGRID) [PMID 15856024, 35013218]; MYCN (BIND/BioGRID) [PMID 15660126, 35013218]; NARS2 (BioGRID) [PMID 33961781]; NCOA3 (BIND) [PMID 15808510]; NCOR1 (BIND) [PMID 15829968]; NCOR2 (BIND) [PMID 15494311]; NDUFAB1 (IntAct/BioGRID) [PMID 21988832, 28892042]; NDUFAF5 (BioGRID) [PMID 33961781]; NEIL1 (BioGRID) [PMID 33961781]; NEK4 (IntAct/BioGRID) [PMID 25798074]; NENF (BioGRID) [PMID 22939629]; NFKB1 (BIND) [PMID 15494311, 15829968]; NFX1 (BioGRID) [PMID 31059266]; NGRN (BioGRID) [PMID 32877691]; NR3C1 (BioGRID) [PMID 31182584]; ORC2 (BIND) [PMID 15910003]; OXA1L (BioGRID) [PMID 22939629]; PDHA1 (IntAct/BioGRID) [PMID 29128334]; PIAS2 (BIND) [PMID 15580267]; PLEKHA4 (BioGRID) [PMID 31091453]; PMPCA (BioGRID) [PMID 32877691]; PMPCB (BioGRID) [PMID 32877691]; PNMA1 (IntAct/BioGRID) [PMID 25416956]; PNPT1 (BioGRID) [PMID 33961781]; POLR2A (BIND) [PMID 15565158, 15808510, 15829968, 15899964].
MRPL23 interacts with PPT2 (BioGRID) [PMID 22939629]; PRKCI (IntAct/BioGRID) [PMID 31980649]; PTCD3 (IntAct) [PMID 32737313]; PXN (IntAct/BioGRID) [PMID 31980649]; RAB5IF (IntAct) [PMID 17353931]; RB1 (BIND) [PMID 15716956]; RBL2 (BIND) [PMID 15525513]; RBMS2 (BioGRID) [PMID 33961781]; RC3H1 (BioGRID) [PMID 30209976]; RC3H2 (BioGRID) [PMID 30209976]; RECQL4 (BioGRID) [PMID 29229926]; RELA (BIND) [PMID 15494311, 15652748, 15660126]; RHOG (BioGRID) [PMID 31871319]; RIPK4 (BioGRID) [PMID 26972000]; RPL10 (BioGRID) [PMID 33961781]; RPL13 (BioGRID) [PMID 33961781]; RPL17 (BioGRID) [PMID 33961781]; RPL19 (BioGRID) [PMID 33961781]; RPL23 (BioGRID) [PMID 22939629]; RPL23A (BioGRID) [PMID 33961781]; RPL37 (BioGRID) [PMID 33961781]; RPL8 (BioGRID) [PMID 22939629]; RPS15 (BioGRID) [PMID 22939629]; RPS2 (BioGRID) [PMID 22939629]; RPS20 (BioGRID) [PMID 22939629].
MRPL23 interacts with RPS3 (BioGRID) [PMID 22939629]; RPS3A (BioGRID) [PMID 22939629]; RPS6 (BioGRID) [PMID 33961781]; RPS8 (BioGRID) [PMID 26186194, 33961781]; RPUSD4 (BioGRID) [PMID 32877691]; RUVBL1 (BIND) [PMID 15829968]; RUVBL2 (BIND) [PMID 15829968]; SERBP1 (BioGRID) [PMID 28695742]; SERPINB13 (BIND) [PMID 15829968]; SMYD3 (IntAct/BioGRID) [PMID 24981860]; SNRNP70 (BioGRID) [PMID 29802200]; SOX2 (BioGRID) [PMID 34732716]; SP1 (BIND) [PMID 11988536]; SPP1 (BioGRID) [PMID 22779921]; SRF (BIND) [PMID 15806162]; SSBP1 (IntAct/BioGRID) [PMID 22453275, 22939629, 32877691]; TAB2 (BIND) [PMID 15829968]; TACO1 (BioGRID) [PMID 32877691]; TAF1 (BIND) [PMID 15899964, 15988478]; TBRG4 (BioGRID) [PMID 32877691]; TCF3 (BioGRID) [PMID 22354994]; TEFM (BioGRID) [PMID 32877691]; TFAM (IntAct/BioGRID) [PMID 22453275, 32877691]; TMEM70 (BioGRID) [PMID 32877691]; TOP3A (BioGRID) [PMID 33961781].
MRPL23 interacts with TRIM67 (BioGRID) [PMID 36215168]; TRMT61B (IntAct/BioGRID) [PMID 29568061]; TRUB2 (BioGRID) [PMID 32877691]; TSFM (BioGRID) [PMID 32877691]; TUFM (BioGRID) [PMID 22939629, 32877691]; TXN2 (BioGRID) [PMID 22939629]; UBC (IntAct) [PMID 26496610]; UBE2D1 (BIND) [PMID 15494311]; UBE2O (BioGRID) [PMID 36273042]; USP44 (IntAct/BioGRID) [PMID 19615732]; VIRMA (BioGRID) [PMID 29507755]; VWA8 (BioGRID) [PMID 32877691]; WDR5 (BioGRID) [PMID 33022573]; XRCC5 (BIND) [PMID 15910003]; YBX1 (IntAct/BioGRID) [PMID 22118625, 33961781]; YBX2 (BioGRID) [PMID 33961781]; YWHAE (BIND) [PMID 15494311]; ZBTB17 (BIND) [PMID 15856024]; ZBTB33 (BIND) [PMID 15543138]; ZC3H18 (BioGRID) [PMID 29298432]; ZNF574 (BioGRID) [PMID 33961781]; ZNG1A (BioGRID) [PMID 33961781]; ZRANB1 (BioGRID) [PMID 35944360].
MRPL23 is in a complex with DAP3 (CORUM) [PMID 14681386]; GADD45GIP1 (IntAct) [PMID 14681455, 25838379, 26789594, 27023846]; KGD4 (CORUM) [PMID 14681386]; LACTB (CORUM) [PMID 14681386]; MRPL1 (IntAct/CORUM) [PMID 14681386, 14681455, 25838379, 26789594, 27023846]; MRPL10 (IntAct/CORUM) [PMID 14681386, 14681455, 25838379, 26789594, 27023846]; MRPL11 (IntAct/CORUM) [PMID 14681386, 14681455, 25838379, 26789594, 27023846]; MRPL12 (IntAct/CORUM) [PMID 14681386, 14681455, 25838379, 26789594, 27023846]; MRPL13 (IntAct/CORUM) [PMID 14681386, 14681455, 25838379, 26789594, 27023846]; MRPL14 (IntAct/CORUM) [PMID 14681386, 14681455, 25838379, 26789594, 27023846]; MRPL15 (IntAct/CORUM) [PMID 14681386, 14681455, 25838379, 26789594, 27023846]; MRPL16 (IntAct/CORUM) [PMID 14681386, 14681455, 25838379, 26789594, 27023846]; MRPL17 (IntAct/CORUM) [PMID 14681386, 14681455, 25838379, 26789594, 27023846]; MRPL18 (IntAct/CORUM) [PMID 14681386, 14681455, 25838379, 26789594, 27023846]; MRPL19 (IntAct/CORUM) [PMID 14681386, 14681455, 25838379, 26789594, 27023846]; MRPL2 (IntAct/CORUM) [PMID 14681386, 14681455, 25838379, 26789594, 27023846]; MRPL20 (IntAct/CORUM) [PMID 14681386, 14681455, 25838379, 26789594, 27023846]; MRPL21 (IntAct/CORUM) [PMID 14681386, 14681455, 25838379, 26789594, 27023846]; MRPL22 (IntAct/CORUM) [PMID 14681386, 14681455, 25838379, 26789594, 27023846]; MRPL24 (IntAct/CORUM) [PMID 14681386, 14681455, 25838379, 26789594, 27023846]; MRPL27 (IntAct/CORUM) [PMID 14681386, 14681455, 25838379, 26789594, 27023846]; MRPL28 (IntAct/CORUM) [PMID 14681386, 14681455, 25838379, 26789594, 27023846]; MRPL3 (IntAct/CORUM) [PMID 14681386, 14681455, 25838379, 26789594, 27023846]; MRPL30 (IntAct/CORUM) [PMID 14681386, 14681455, 25838379, 26789594, 27023846]; MRPL32 (IntAct/CORUM) [PMID 14681386, 14681455, 25838379, 26789594, 27023846].
MRPL23 is in a complex with MRPL33 (IntAct/CORUM) [PMID 14681386, 14681455, 25838379, 26789594, 27023846]; MRPL34 (IntAct/CORUM) [PMID 14681386, 14681455, 25838379, 26789594, 27023846]; MRPL35 (IntAct/CORUM) [PMID 14681386, 14681455, 25838379, 26789594, 27023846]; MRPL36 (IntAct/CORUM) [PMID 14681386, 14681455, 25838379, 26789594, 27023846]; MRPL37 (IntAct/CORUM) [PMID 14681386, 14681455, 25838379, 26789594, 27023846]; MRPL38 (IntAct/CORUM) [PMID 14681386, 14681455, 25838379, 26789594, 27023846]; MRPL39 (IntAct/CORUM) [PMID 14681386, 14681455, 25838379, 26789594, 27023846]; MRPL4 (IntAct/CORUM) [PMID 14681386, 14681455, 25838379, 26789594, 27023846]; MRPL40 (IntAct/CORUM) [PMID 14681386, 14681455, 25838379, 26789594, 27023846]; MRPL41 (IntAct/CORUM) [PMID 14681386, 14681455, 25838379, 26789594, 27023846]; MRPL42 (IntAct/CORUM) [PMID 14681386, 14681455, 25838379, 26789594, 27023846]; MRPL43 (IntAct/CORUM) [PMID 14681386, 14681455, 25838379, 26789594, 27023846]; MRPL44 (IntAct/CORUM) [PMID 14681386, 14681455, 25838379, 26789594, 27023846]; MRPL45 (IntAct/CORUM) [PMID 14681386, 14681455, 25838379, 26789594, 27023846]; MRPL46 (IntAct/CORUM) [PMID 14681386, 14681455, 25838379, 26789594, 27023846]; MRPL47 (IntAct/CORUM) [PMID 14681386, 14681455, 25838379, 26789594, 27023846]; MRPL48 (IntAct/CORUM) [PMID 14681386, 14681455, 25838379, 26789594, 27023846]; MRPL49 (IntAct/CORUM) [PMID 14681386, 14681455, 25838379, 26789594, 27023846]; MRPL50 (IntAct/CORUM) [PMID 14681386, 14681455, 25838379, 26789594, 27023846]; MRPL51 (IntAct/CORUM) [PMID 14681386, 14681455, 25838379, 26789594, 27023846]; MRPL52 (IntAct/CORUM) [PMID 14681386, 14681455, 25838379, 26789594, 27023846]; MRPL53 (IntAct/CORUM) [PMID 14681386, 14681455, 25838379, 26789594, 27023846]; MRPL54 (IntAct/CORUM) [PMID 14681386, 14681455, 25838379, 26789594, 27023846]; MRPL55 (IntAct/CORUM) [PMID 14681386, 14681455, 25838379, 26789594, 27023846]; MRPL57 (IntAct) [PMID 14681455, 25838379, 26789594, 27023846].
MRPL23 is in a complex with MRPL58 (IntAct) [PMID 14681455, 25838379, 26789594, 27023846]; MRPL9 (IntAct/CORUM) [PMID 14681386, 14681455, 25838379, 26789594, 27023846]; MRPS10 (CORUM) [PMID 14681386]; MRPS11 (CORUM) [PMID 14681386]; MRPS12 (CORUM) [PMID 14681386]; MRPS14 (CORUM) [PMID 14681386]; MRPS15 (CORUM) [PMID 14681386]; MRPS16 (CORUM) [PMID 14681386]; MRPS17 (CORUM) [PMID 14681386]; MRPS18A (IntAct/CORUM) [PMID 14681386, 14681455, 25838379, 26789594, 27023846]; MRPS18B (CORUM) [PMID 14681386]; MRPS18C (CORUM) [PMID 14681386]; MRPS2 (CORUM) [PMID 14681386]; MRPS21 (CORUM) [PMID 14681386]; MRPS22 (CORUM) [PMID 14681386]; MRPS23 (CORUM) [PMID 14681386]; MRPS24 (CORUM) [PMID 14681386]; MRPS25 (CORUM) [PMID 14681386]; MRPS26 (CORUM) [PMID 14681386]; MRPS27 (CORUM) [PMID 14681386]; MRPS28 (CORUM) [PMID 14681386]; MRPS30 (IntAct/CORUM) [PMID 14681386, 14681455, 25838379, 26789594, 27023846]; MRPS31 (CORUM) [PMID 14681386]; MRPS33 (CORUM) [PMID 14681386]; MRPS34 (CORUM) [PMID 14681386].
MRPL23 is in a complex with MRPS35 (CORUM) [PMID 14681386]; MRPS5 (CORUM) [PMID 14681386]; MRPS6 (CORUM) [PMID 14681386]; MRPS7 (CORUM) [PMID 14681386]; MRPS9 (CORUM) [PMID 14681386].